GO term: ATP phosphoribosyltransferase activity
Species: Saccharomyces cerevisiae S288C
Database: Gene Ontology annotations
Description: Catalysis of the reaction: 1-(5-phospho-D-ribosyl)-ATP + diphosphate = ATP + 5-phospho-alpha-D-ribose 1-diphosphate.
Identifier: GO:0003879
Parent terms: is a pentosyltransferase activity
Aspect: molecular function
Evidence codes: IBA biological aspect of ancestor; IEA electronic annotation; IMP mutant phenotype; RCA reviewed computational analysis

Genes annotated directly (1):
- HIS1 (ATP phosphoribosyltransferase): enables, IMP PMID:14190241; IEA; IBA; RCA (part of L-histidine biosynthetic process; occurs in cytosol; has input hydron; has input ATP(4-); has input 5-O-phosphonato-alpha-D-ribofuranosyl diphosphate(5-)); 1 more
